# Acrodermatitis enteropathica

Organism: Homo sapiens
Source: Orphanet rare diseases and associated genes

A rare inherited inborn error of metabolism resulting in a severe zinc deficiency and characterized by acral dermatitis, alopecia, diarrhea and growth failure.

Associated genes (1):
- SLC39A4 (solute carrier family 39 member 4): disease-causing germline mutation(s) (loss of function), PMID:22166942 PMID:22082465 PMID:12787121

Identifier: ORPHA:37
Parent terms: is a Rare developmental defect with skin/mucosae involvement; is a Disorder of zinc metabolism and transport; is a Intestinal disease due to fat malabsorption; is a Metabolic disease with skin involvement; is a Genetic intestinal disease due to fat malabsorption; is a Other metabolic disease with skin involvement
